Enterococcus hirae: curated Gene Ontology annotations
Source: UniProt-GOA
Evidence codes: EXP inferred from experiment; IDA direct assay; ISS sequence or structural similarity

defense response to Gram-negative bacterium (biological process, GO:0050829)
- hirJM79 (Bacteriocin hiracin-JM79): NOT involved in, IDA PMID:17326750

defense response to Gram-positive bacterium (biological process, GO:0050830)
- hirJM79: involved in, IDA PMID:17326750

sodium ion transmembrane transport (biological process, GO:0035725)
- napA (Na(+)/H(+) antiporter): involved in, IDA PMID:8253756

antiporter activity (molecular function, GO:0015297)
- napA: enables, IDA PMID:8253756

peptidoglycan glycosyltransferase activity (molecular function, GO:0008955)
- ftsW (Probable peptidoglycan glycosyltransferase FtsW): enables, ISS

phosphopyruvate hydratase activity (molecular function, GO:0004634)
- eno (Enolase): enables, EXP PMID:12869539

sodium ion transmembrane transporter activity (molecular function, GO:0015081)
- napA: enables, IDA PMID:8253756

extracellular region (cellular component, GO:0005576)
- hirJM79: located in, IDA PMID:17326750

membrane (cellular component, GO:0016020)
- napA: located in, IDA PMID:8253756
